Organism: Gallus gallus
Source: Gene Ontology annotations
Aspect: molecular function
Evidence codes: IBA biological aspect of ancestor; IEA electronic annotation; ISS sequence or structural similarity

Genes annotated directly (3):
- MRPL51 (mitochondrial ribosomal protein L51): enables, IEA; IBA; ISS
- MRPS7 (mitochondrial ribosomal protein S7): enables, ISS; IBA
- RPL10L (ribosomal protein L10-like): enables, IEA; ISS; IBA

Genes annotated directly: enables, IEA; IBA (86):
- LOC107049046 (60S ribosomal protein L17)
- LOC107055485 (60S ribosomal protein L17-like)
- LOC121107538 (mitochondrial ribosomal protein L9)
- MRPL12 (mitochondrial ribosomal protein L12)
- MRPL15 (mitochondrial ribosomal protein L15)
- MRPL16 (mitochondrial ribosomal protein L16)
- MRPL17 (mitochondrial ribosomal protein L17)
- MRPL19 (mitochondrial ribosomal protein L19)
- MRPL2 (mitochondrial ribosomal protein L2)
- MRPL20 (mitochondrial ribosomal protein L20)
- MRPL22 (mitochondrial ribosomal protein L22)
- MRPL23 (mitochondrial ribosomal protein L23)
- MRPL27 (mitochondrial ribosomal protein L27)
- MRPL28 (mitochondrial ribosomal protein L28)
- MRPL3 (mitochondrial ribosomal protein L3)
- MRPL30 (mitochondrial ribosomal protein L30)
- MRPL32 (mitochondrial ribosomal protein L32)
- MRPL41 (mitochondrial ribosomal protein L41)
- MRPL43 (mitochondrial ribosomal protein L43)
- MRPL46 (mitochondrial ribosomal protein L46)
- MRPL47 (mitochondrial ribosomal protein L47)
- MRPL49 (mitochondrial ribosomal protein L49)
- MRPL55 (mitochondrial ribosomal protein L55)
- MRPS11 (mitochondrial ribosomal protein S11)
- MRPS12 (mitochondrial ribosomal protein S12)
- MRPS14 (mitochondrial ribosomal protein S14)
- MRPS16 (mitochondrial ribosomal protein S16)
- MRPS18A (mitochondrial ribosomal protein S18A)
- MRPS18C (mitochondrial ribosomal protein S18C)
- MRPS2 (mitochondrial ribosomal protein S2)
- MRPS34 (mitochondrial ribosomal protein S34)
- MRPS35 (mitochondrial ribosomal protein S35)
- MRPS5 (mitochondrial ribosomal protein S5)
- MRPS6 (mitochondrial ribosomal protein S6)
- MRPS9 (mitochondrial ribosomal protein S9)
- RPL12 (ribosomal protein L12)
- RPL13 (ribosomal protein L13)
- RPL14 (ribosomal protein L14)
- RPL15 (ribosomal protein L15)
- RPL18A (ribosomal protein L18a)
- RPL19 (ribosomal protein L19)
- RPL21 (ribosomal protein L21)
- RPL22 (ribosomal protein L22)
- RPL22L1 (ribosomal protein L22 like 1)
- RPL23 (ribosomal protein L23)
- RPL23A (ribosomal protein L23a)
- RPL26
- RPL27 (ribosomal protein L27)
- RPL27A (ribosomal protein L27a)
- RPL29 (ribosomal protein L29)
- RPL3 (ribosomal protein L3)
- RPL31 (ribosomal protein L31)
- RPL35 (ribosomal protein L35)
- RPL36 (ribosomal protein L36)
- RPL36A (ribosomal protein L36a)
- RPL37 (ribosomal protein L37)
- RPL39L (ribosomal protein L39 like)
- RPL4 (ribosomal protein L4)
- RPL5 (ribosomal protein L5)
- RPL6 (ribosomal protein L6)
- RPL8 (ribosomal protein L8)
- RPL9 (ribosomal protein L9)
- RPLP1 (ribosomal protein lateral stalk subunit P1)
- RPS11 (ribosomal protein S11)
- RPS12 (ribosomal protein S12)
- RPS13 (ribosomal protein S13)
- RPS15 (ribosomal protein S15)
- RPS15A (ribosomal protein S15a)
- RPS16 (ribosomal protein S16)
- RPS17 (ribosomal protein S17)
- RPS2 (ribosomal protein S2)
- RPS20 (ribosomal protein S20)
- RPS21 (ribosomal protein S21)
- RPS24 (ribosomal protein S24)
- RPS26 (ribosomal protein S26)
- RPS27 (ribosomal protein S27)
- RPS27A (ribosomal protein S27a)
- RPS27L (ribosomal protein S27 like)
- RPS28 (ribosomal protein S28)
- RPS29 (ribosomal protein S29)
- RPS3 (ribosomal protein S3)
- RPS3A (ribosomal protein S3A)
- RPS4Y1 (ribosomal protein S4 Y1)
- RPS7 (ribosomal protein S7)
- RPSA2 (ribosomal protein SA)
- UBA52 (ubiquitin A-52 residue ribosomal protein fusion product 1)

Genes annotated directly: enables, IEA (63):
5S_rRNA, A0A8V0XMD7, DDA1, J6367_mgr01, LOC112531980, LOC112532733, LOC112533035, LOC112533061, LOC112533074, LOC112533078, LOC112533110, LOC121109517, LOC121113023, MRPL13, MRPL14, MRPL18, MRPL24, MRPL35, MRPL36, MRPL37, MRPS10, MRPS15, MRPS17, MRPS21, MRPS23,
MRPS25, MRPS30, MRPS31, RNA28S1, RNA28S10, RNA28S11, RNA28S12, RNA28S14, RNA28S15, RNA28S16, RNA28S18, RNA28S19, RNA28S2, RNA28S3, RNA28S4, RNA28S5, RNA28S6, RNA28S7, RNA28S8, RNA28S9, RPL10A, RPL11, RPL24, RPL26L1, RPL32,
RPL34, RPL35A, RPL37A, RPL38, RPL3L, RPLP2, RPP30, RPS14, RPS23, RPS6, RPS8, RSL24D1, SLC37A4

Genes annotated directly: enables, IBA; IEA (6):
TPD52 RPL30 MRPS22 RPL7 RPLP0 RPS10

Genes annotated directly: enables, IBA (7):
A0A8V1A7B7, LOC101747587, MRPL1, MRPL10, MRPL21, MRPL40, SRBD1

Complexes and other annotated entities (18):
- 12S ribosomal RNA: enables, IEA
- 16S ribosomal RNA: enables, IEA
- 16S rRNA: enables, IEA
- 18S ribosomal RNA: enables, IEA
- 28S ribosomal RNA: enables, IEA
- 28S ribosomal RNA (rRNA): enables, IEA
- 5.8S ribosomal RNA: enables, IEA
- 5S ribosomal RNA: enables, IEA
- 5S ribosomal RNA (RN5S): enables, IEA
- 5S rRNA: enables, IEA
- lncRNA (ENSGALG00010007107.1): enables, IEA
- lncRNA (ENSGALG00010023296.1): enables, IEA
- non-coding RNA: enables, IEA
- partial 12S ribosomal RNA: enables, IEA
- partial 16S ribosomal RNA: enables, IEA
- partial 18S ribosomal RNA: enables, IEA
- partial small subunit ribosomal RNA: enables, IEA
- ribosomal RNA: enables, IEA

GO term: structural constituent of ribosome
The action of a molecule that contributes to the structural integrity of the ribosome.
Identifier: GO:0003735
Parent terms: is a structural molecule activity
